Organism: Homo sapiens
Source: Harmonizome dataset HMDB Metabolites of Enzymes
Set type: metabolite
Association: protein-metabolite associations by manual literature curation
Measurement: association by literature curation

Genes (34):
- APOA1 (apolipoprotein A1)
- APOA4 (apolipoprotein A4)
- APOA5 (apolipoprotein A5)
- APOB (apolipoprotein B)
- APOC3 (apolipoprotein C3)
- APOE (apolipoprotein E)
- CD36 (CD36 molecule (CD36 blood group))
- CEL (carboxyl ester lipase)
- CES1 (carboxylesterase 1)
- CETP (cholesteryl ester transfer protein)
- CPT1A (carnitine palmitoyltransferase 1A)
- CPT1B (carnitine palmitoyltransferase 1B)
- CPT2 (carnitine palmitoyltransferase 2)
- DGAT1 (diacylglycerol O-acyltransferase 1)
- DGAT2 (diacylglycerol O-acyltransferase 2)
- LIPA (lipase A, lysosomal acid type)
- LIPC (lipase C, hepatic type)
- LIPE (lipase E, hormone sensitive type)
- LIPF (lipase F, gastric type)
- LIPG (lipase G, endothelial type)
- LPL (lipoprotein lipase)
- MGLL (monoglyceride lipase)
- MOGAT1 (monoacylglycerol O-acyltransferase 1)
- MOGAT2 (monoacylglycerol O-acyltransferase 2)
- MOGAT3 (monoacylglycerol O-acyltransferase 3)
- MTTP (microsomal triglyceride transfer protein)
- P4HB (prolyl 4-hydroxylase subunit beta)
- PLB1 (phospholipase B1)
- PNLIP (pancreatic lipase)
- PNLIPRP1 (pancreatic lipase related protein 1)
- PNLIPRP2 (pancreatic lipase related protein 2 (gene/pseudogene))
- PNPLA3 (patatin like domain 3, 1-acylglycerol-3-phosphate O-acyltransferase)
- PNPLA4 (patatin like domain 4, phospholipase and triacylglycerol lipase)
- SLC27A1 (solute carrier family 27 member 1)

Gene set: TG(20:3(5Z,8Z,11Z)/24:0/20:2n6)
Link: http://www.hmdb.ca/metabolites/HMDB50982
